GO term: positive regulation of synaptic vesicle clustering
Species: Homo sapiens
Database: Gene Ontology annotations
Description: Any process that activates or increases the frequency, rate or extent of synaptic vesicle clustering.
Identifier: GO:2000809
Parent terms: is a positive regulation of transport; is a regulation of synaptic vesicle clustering
Regulates: positively regulates synaptic vesicle clustering
Aspect: biological process
Evidence codes: IEA electronic annotation

Genes annotated directly (2):
- NLGN2 (neuroligin 2): involved in, IEA
- CDH2 (cadherin 2): involved in, IEA
